Compound: BTK inhibitor 17
Species: Homo sapiens
Database: Probes & Drugs

Targets (5):
- BTK (Bruton tyrosine kinase): biochemical pActivity 6.3
- CYP2C19 (cytochrome P450 family 2 subfamily C member 19): biochemical pActivity 4.36
- CYP2C9 (cytochrome P450 family 2 subfamily C member 9): biochemical pActivity 4.4
- CYP3A4 (cytochrome P450 family 3 subfamily A member 4): biochemical pActivity 4.43
- KCNH2 (potassium voltage-gated channel subfamily H member 2): cellular pActivity 5.25
